Organism: Mus musculus
Source: Enrichr library MGI Mammalian Phenotype 2017
Set type: genes associated with a phenotype

Genes (15):
- Abcg2 (ATP binding cassette subfamily G member 2 (Junior blood group))
- Asxl1 (ASXL transcriptional regulator 1)
- Brd7 (bromodomain containing 7)
- Crh (corticotropin releasing hormone)
- Dll1 (delta like canonical Notch ligand 1)
- Edn2 (endothelin 2)
- Jak1 (Janus kinase 1)
- Lepr (leptin receptor)
- Pitx3 (paired-like homeodomain transcription factor 3)
- Scube3 (signal peptide, CUB domain, EGF-like 3)
- Slc2a9 (solute carrier family 2 (facilitated glucose transporter), member 9)
- Spart (spartin)
- Umod (uromodulin)
- Uox (urate oxidase)
- Wwox (WW domain-containing oxidoreductase)

Gene list: MP:0008821 increased blood uric acid level
